Organism: Mus musculus
Source: Mouse Genome Informatics, Mammalian Phenotype annotations of single-gene genotypes

Genes whose perturbation gives this phenotype (13):
- Alx1 (ALX homeobox 1): Alx1<tm1Crm>/Alx1<tm1Crm> PMID:8673125
- Apaf1 (apoptotic peptidase activating factor 1): Apaf1<ytj>/Apaf1<ytj> PMID:23892366
- Arl6 (ADP-ribosylation factor-like 6): Arl6<tm2Vcs>/Arl6<tm2Vcs> PMID:27170093
- Dyrk2 (dual-specificity tyrosine phosphorylation regulated kinase 2): Dyrk2<tm1.1Kyos>/Dyrk2<tm1.1Kyos> PMID:32758357
- Fgfr2 (fibroblast growth factor receptor 2): Fgfr2<m1Sgg>/Fgfr2<m1Sgg> PMID:20503384; Fgfr2<m1Sgg>/Fgfr2<+> PMID:20503384
- Foxc2 (forkhead box C2): Foxc2<tm1Blh>/Foxc2<tm1Blh> PMID:9106663
- Gli2 (GLI-Kruppel family member GLI2): Gli2<tm1Alj>/Gli2<tm1Alj> PMID:9006072
- Irf6 (interferon regulatory factor 6): Irf6<Gt(OST398253)Lex>/Irf6<Gt(OST398253)Lex> PMID:17041601
- Lmo4 (LIM domain only 4): Lmo4<tm2Sho>/Lmo4<tm2Sho> PMID:14966286
- Ptch1 (patched 1): Ptch1<dl>/Ptch1<dl> PMID:23897749; Ptch1<dl>/Ptch1<tm1Mps> PMID:23897749
- Tmem107 (transmembrane protein 107): Tmem107<schlei>/Tmem107<schlei> PMID:22698544
- Trps1 (transcriptional repressor GATA binding 1): Trps1<tm1.1Shiv>/Trps1<tm1.1Shiv> PMID:31130868
- Vax1 (ventral anterior homeobox 1): Vax1<tm1Pgr>/Vax1<tm1Pgr> PMID:28771384

Phenotype: absent presphenoid bone
absence of the anterior part of the body of the sphenoid bone in front of the basisphenoid; it is usually a separate bone in the young or fetus, but becomes a part of the sphenoid in the adult
Identifier: MP:0004449
Parent terms: is a abnormal presphenoid bone morphology; is a decreased facial bone number
